Gene list: OTX1
Species: Homo sapiens
Database: Harmonizome dataset JASPAR Predicted Human Transcription Factor Targets 2025
Description: orthodenticle homeobox 1. This gene encodes a member of the bicoid sub-family of homeodomain-containing transcription factors. The encoded protein acts as a transcription factor and may play a role in brain and sensory organ development. A similar protein in mouse is required for proper brain and sensory organ development and can cause epilepsy. Alternative splicing results in multiple transcript variants. [provided by RefSeq, Jan 2015] (NCBI Entrez Gene Database, 5013)
Link: https://ncbi.nlm.nih.gov/gene/5013
Set type: transcription factor
Association: target gene-transcription factor associations predicted using known transcription factor binding site motifs
Measurement: association by computational motif search

Genes (971):
H4C15 SLC39A13-AS1 H3C7 PRR20E TMCO2 MAP1LC3C TRIM51 SPDYE8 ARL9 CDK12 TRIM64 ENTHD1 DEFB119 XCL2 OR4K14 OPN1MW3 UBAP1L CANT1 CRCP WDR70 FSD1L FZD9 EFHD1 RRAS2 MRPL13
HSD17B3 UQCRC1 SMG8 EXOSC3 SMIM47 VN1R5 RPS9 EPB41L1 ZNF843 MAVS KCNS1 LGALS3 SANBR PCDHGA6 GRIK5 SLC14A2 PRAMEF26 DDI2 CELA2A DEFB131A PCDHB11 OR4F3 TSPO2 DPPA3 RGS18
RNASE6 TSLP SLC28A3 COL14A1 PGK2 KLRC4 FEZ2 MMRN1 PTPRC CYP3A5 GAGE12B TMPRSS4 THBS2 AKR1C4 ABCG1 MBOAT4 SSU72L3 DLC1 SLCO1B1 SSU72L6 GLT6D1 OR5C1 MLST8 NEIL1 MMP12
TPSB2 CCDC200 CAPN1 TRAPPC8 FAM25G PTPRA CDC42EP1 OR4N2 SH3BP5 SLC44A5 TTC24 MBLAC1 APOH CTSB SPAG4 SLC27A1 NLRP4 FANCG ZNF83 PARP9 PRAMEF13 G3BP2 COX6B1 EVPLL SPDYE18
SPATA17 UFC1 TLCD3B AADACL2 MAP1LC3A TRIM43B ZSWIM1 OR12D2 DCAF10 CORO7-PAM16 GABRR3 CDPF1 GPATCH1 TEX13D RCCD1 NPPC FFAR2 RPGRIP1L POLR3E APOL5 CLEC4C CUTC CAMSAP3 ITIH1 RLF
EIF4B TOP3A EXTL3 UBTFL1 KCNJ6 ATMIN CSNK2A3 COMMD3 LRP1B ZNF43 ZIM3 IHO1 BRSK1 TMA7 MAGEB16 TVP23C-CDRT4 GORAB VPS72 DYTN ZNF229 FPGT-TNNI3K ACTR3 CHD9NB ISY1-RAB43 UTP11
FRAT1 EVA1A MED25 TMIGD1 ASB18 ZNF534 LECT2 SLC29A1 OR11H4 ATP6V1B2 RBM17 OAS2 DCN RAB37 PRR27 FAM240A ALG13 RGPD2 KRTAP5-2 CFAP73 MFAP5 CTSC PRDX4 MRPS17 OR13C8
PIMREG RHOJ LEKR1 CEP290 HMBS EI24 TRIM48 MRPL48 KAT14 MSANTD3-TMEFF1 KRTAP10-11 OR1L8 AFTPH PLAAT4 ALG10B ADGRE2 SMCR8 PARN BFAR KRCC1 OR8D1 GASK1B SOS1 SPINK7 FMO4
SIDT1 KCNH5 SYT12 HYPK SRRM1 ATP6V1G3 AGTR1 SYTL1 DTX4 ZNG1F LRRC28 MIER3 EPB41L5 OR1S1 BUB1B-PAK6 CDH26 SLC2A2 HTR3E TANK TBC1D12 DYRK1A OR6F1 PROC CLN5 ADGRL2
ZNF705A IGSF6 TTYH1 FUNDC2 ZNF22 PRDM9 LYZL4 OR8A1 CLDN10 LIPF NLRP8 RNF7 NKAPD1 ABCC11 PIH1D2 ZNF536 ADH7 KRT12 SLTM OR52I1 GABRA1 OR52J3 TFEC IRAG2 RNF26
SNX24 SUPT5H RPS16 KNL1 BTN3A3 NUF2 AMBN NEK7 ARR3 CXCL10 DSCAM REG4 MS4A6E SCAND1 OR6C68 OR4N5 KDM4F TRAPPC3L ABCB1 CXCL13 ZSCAN5C MBD4 AGXT OR5A2 MRS2
COPS3 PRRG4 NREP KRTAP3-2 OR52N5 CRLS1 TAAR6 SSU72L5 SNTG1 WASHC3 GTF2E2 SLC35G6 PEX11A CD37 PPP1R9B RPP14 GLTPD2 LAP3 CDC42SE1 PRICKLE3 ZBED11 ABHD13 HTD2 ODF4 GSC2
LIMK1 WDR93 MAGIX DDIAS CARHSP1 MEIOB ATCAY AMHR2 RBM8A TARDBP TAF1L FKBPL SCARB1 ZNF292 OR4D9 ATP5F1A NAA16 PKD1L2 HAUS1 SEC14L2 GIPC3 SPCS1 RAB26 PPP1R15A MUC20
ATP6V0A2 PSMD8 NANOGNB DEDD2 DGCR8 PRAMEF14 TMEM39B RPL14 AKAP14 ALAD TAF5 NDEL1 PIGL GNG14 ZNF157 MAP1S ERICH5 RPS15 NOP2 PLA2G4C ZNF154 SCGB2A1 RLIG1 WDR13 ADCK1
TUBB8B ZNF723 RLN3 COX5A SPDYE17 ZNF212 KLHL12 GABPB2 CARNS1 CFAP418 GTF3C6 PCGF3 SPDYE12 SNORC PPP4C RPL5 SPDYE11 RPL11 SUN3 UBL4A ZNF554 RFC2 RNF207 COMMD3-BMI1 GAS2L1
SIRT4 ARCN1 IFITM2 RNF113B ANKLE1 TMEM145 F2RL2 KCNN1 C2CD3 MTG1 MCTS2 CLTA PPME1 SPDYE16 TTLL10 SLC26A7 DUSP14 NAA35 SEC24A BDP1 ZNF254 CREB3L4 GARIN1A IFNL1 ZNF492
CRIPTO3 CLCN3 SPMIP11 CIROZ MPZ SPATA31H1 MOSPD3 RRP12 BBC3 ZNF583 PCDHA6 WASL-DT INHBC CCDC18 ECHDC1 WDR82 L1TD1 CFAP300 RPS27A TM4SF20 SNU13 PLPP6 RRAD SLC39A5 OTOA
IFI44L VRK1 IGFLR1 ZNF609 TMTC3 F11R MED11 ATP1B2 KRT24 SRGAP2 ASIC5 IL22RA2 PLIN2 GPHB5 LCN12 MTBP SVBP OR1L1 ILRUN PGAM4 DIS3L DCAF4L1 ASCC1 SEC23A SMUG1
RFXANK RBL2 RPGRIP1 TLN1 RRH OR14A16 DDHD2 PLOD1 SUCNR1 RNGTT TMED2 ACSM5 CD52 SMAD3 MCF2 NPFFR2 MAST2 SMCO2 LPO ITGB5 MAP4K2 VPS37B ZYG11B MED9 GSDMC
MESP2 CDCA4 LRRC37A3 CYP2D7 MYADM HMGB4 ERMAP CXCR1 CCDC159 ATP6V0A1 GPATCH2 PLBD2 LGALS3BP HDAC1 HSPBAP1 ANKAR PHGDH LHFPL5 ZKSCAN4 BRWD1 PLAU ZNRF2 PIAS2 GSTA5 TXLNA
FNDC9 SLC35A3 MSH4 CIITA M6PR FDPS ZNF880 WNK1 TAS2R8 HELB MMP10 KLB LSMEM1 SRGN AKNA POMGNT1 CFAP47 FDCSP SAMD15 ZNF639 ZNF217 CASP10 CLDN23 DOC2A ECM1
TMEM67 CLK4 AKR1E2 RBM19 PRAMEF11 MUC19 FBXO40 DOCK2 REEP6 IL31RA ULBP2 PET117 HNRNPCL3 FICD HNRNPCL1 SRR CCL18 CDSN OTULIN-DT PCSK4 SPAG1 TRIML1 WFDC11 LAMB1 MARCHF2
PLAAT2 GET1 TCEAL7 ZNF483 THEMIS SLC49A4 CRYGB NXF2B MYADML2 RNASE8 RFLNB NOP53 BLOC1S1 SPATA12 OR52N4 ZNF234 SPMIP5 PEX11G PRAMEF6 BRS3 ERVV-2 FBF1 PLAC1 NUDT17 PRAMEF4
WWP2 CNTN2 ZNF213 ITGB1BP2 SPHK1 NRIP3 LMNB1 GPHN MACIR GNPDA1 PIWIL3 TARBP2 H2AC11 OOEP GTF2H4 FFAR3 SLC22A5 SYNE1 OR10H2 LY6G5C TLK2 BORCS7 NUP205 HIPK4 OR52A5
RPL30 MGAT4A BRK1 ACOT8 GJA9 MCTP2 SLC30A5 SAMD9L ZDHHC2 SLC31A2 SIRPG GNAL MIURF LOC107985101 TTC1 SAMSN1 RAP1B IFNL2 PHC1 SLC5A7 S100Z COX7A2 CSRP1 STEAP1 ESM1
OR1Q1 RPN2 SNRPE OR8S1 TBKBP1 PIKFYVE MYL4 DHX34 SH3BGRL RAD17 KLKB1 SIRPA KCTD16 EIF3C NRIP1 TM4SF1 DHX35 SELENOT SMIM10L1 ZMYM4 OR4K13 CSN1S1 TMOD1 FAM229B TULP2
INSL4 FASN IDH1 DNAJC15 KDM8 DAO SPDYA PLEKHF2 CCR5 KRR1 SUGCT SLC1A1 SLC35F2 C1QBP BCL11B NOCT MAN2A2 TIA1 IFNA16 PRRC1 OR2M3 RUMY2 GPX2 YIPF5 PES1
CBLL1 DNAJC19 UBXN4 HSD17B6 TAS1R2 ARHGAP15 IL7 ACOD1 LMOD2 NPIPB12 KIF3B RASGRP1 SERPINB6 DEFB104A UGT2A2 KIF7 IMPG2 KDM4C OR8G1 RFC4 OR4F6 EEF1A1 HTATIP2 AP3B1 DGAT2L6
OR13D1 TMEM214 ALG9 PCDHGA11 PLEKHG7 BCHE ERAP2 TARP RNF150 NEO1 HMMR CCNJ SLC25A43 EYS TGIF2LX TGIF2LY FAM3C SLC15A2 NNT RHAG ARHGEF9 CARTPT ERBB2 MRLN PCDHGA10
PXDNL THSD4 STAP1 OR2A5 CEP55 LARP7 C4BPB VN1R2 COQ10B ISL1 TCEAL2 MPP7 SLC23A1 ZNF300 MED21 TRIAP1 POLI RARS2 GATC DUXB BCAS2 COX7B2 PNN WDR36 TRIM6-TRIM34
B3GNT5 ORC3 DNAJB6 FCER1A USPL1 TCEANC OR51F1 RPL36 PLCD4 OR5L2 GARS1 VEGFD RXRG NAT8 DEFB131B H2BK1 UVRAG PRAMEF7 MBNL2 CYP4Z1 SELENOI PNKD MRNIP TRAF3IP2 DCK
POLR3B PMM2 PWWP3B ACSS2 DACT1 GMNN PTHLH PM20D2 SCHIP1 GNL2 PCDHB3 PRRG2 RTN3 SERPINB4 IDO2 MUC7 KRTAP19-7 YAE1 ASPN PEDS1 POU3F3 STATH SPANXN2 OR51S1 A1CF
HMSD ZFP37 SPATA18 DLX6 IGSF9 S100A2 OR14L1 UGT2B10 NOX5 PRPS1L1 IRGM IMPG1 EXOSC5 VCL OR6N2 ZACN LRIT3 OR4L1 BICRAL PROM2 PARP15 C1QTNF9 KLRC3 GORASP2 BRDT
GON4L SYT1 OR4A15 RBMS3 GLB1L3 MAP3K4 CYB5R4 CCDC126 ARL14 TCF19 TPH2 OR4C45 PSMD14 SLC38A9 PDE8B PTRH2 ST6GALNAC5 ZC3H11B SPINT4 PTP4A1 MIA3 GULP1 ERI1 CASQ2 DDX46
AQP9 PPT1 RAB33B NXPE4 CACYBP BPNT1 SERPINB3 SLCO1B3-SLCO1B7 FABP12 RPL15 TRIM42 DGKB ICE2 ATXN1L PMEL EIF1 PIK3CA SLITRK6 ZNF710 OR2A42 ANGPTL7 CD82 PRR23D2 ANKRD1 CCHCR1
CAPZA2 GLRX RGS21 MT1H ADIG TLR10 ASB11 GPBAR1 CDC14A SLC4A5 PBOV1 PICK1 MUC15 DDX50 HBS1L OPN5 GP2 EMCN SGK1 PAPOLG TNN LMOD3 CNDP2 TMPRSS15 CALHM6
TRIM43 SLN NIM1K C4BPA MAPK6 FAM241B CCDC152 TRPA1 LOC105378220 SEH1L ZPBP RTP1 UBAP2L IFNE UBE2E3 NCF2 DCLRE1A IL21 OR2H2 ZP4 OR4K5 MNDA NHLRC2 KLRC1 TAAR5
PATE2 GALNT3 FBXL2 SPRR4 HOXD9 KNSTRN LRRC18 EXO1 SYNPO2 ATF6 DEFB112 CD2 FAM240B OR51L1 DEFB132 POU3F4 EPYC DNAJC12 KCNV2 OR4C16 OR4K2 OR14K1 OR5D14 FSTL5 PDGFRL
FYCO1 CA1 PCDHA4 KMO CCDC47 IFNW1 MBTPS2 MTMR1 PLEKHB2 ERVV-1 NOX3 OR11H12 NRAS LMOD1 BABAM2 DCAF8L2 CYP4B1 TNFRSF19 OR11H1 OR2G3 CPB1
